Organism: Homo sapiens
Source: Enrichr library CellMarker Augmented 2021
Set type: marker genes of a cell type
Resource: http://biocc.hrbmu.edu.cn/CellMarker/

Genes (15):
- CD27 (CD27 molecule)
- CD28 (CD28 molecule)
- CD3D (CD3 delta subunit of T-cell receptor complex)
- CD3E (CD3 epsilon subunit of T-cell receptor complex)
- CD3G (CD3 gamma subunit of T-cell receptor complex)
- CD4 (CD4 molecule)
- CD40LG (CD40 ligand)
- CD69 (CD69 molecule)
- CD8A (CD8 subunit alpha)
- FAS (Fas cell surface death receptor)
- IL2RA (interleukin 2 receptor subunit alpha)
- KLRG1 (killer cell lectin like receptor G1)
- MKI67 (marker of proliferation Ki-67)
- TNFRSF4 (TNF receptor superfamily member 4)
- TNFRSF9 (TNF receptor superfamily member 9)

Gene list: Activated T cell:Undefined
